Organism: Candida tropicalis MYA-3404
Source: Gene Ontology annotations
Aspect: biological process
Evidence codes: IEA electronic annotation

Genes annotated directly (1):
- ARD (Ardp): acts upstream of or within, IEA

GO term: D-arabitol catabolic process
The chemical reactions and pathways resulting in the breakdown of D-arabitol, the pentitol derived from arabinose or lyxose by reduction of the aldehyde group. The D enantiomer is present in lichens and mushrooms.
Identifier: GO:0051159
Synonyms: D-arabitol breakdown; D-arabitol catabolism; D-arabitol degradation
Parent terms: is a arabitol catabolic process
